microRNA set: metalloendopeptidase activity involved in amyloid precursor protein catabolic process (GO:1902945)
Species: Homo sapiens
Database: miEAA, GO Annotations indirect mature

microRNAs (96):
- hsa-miR-27b-5p
- hsa-miR-6877-3p
- hsa-miR-4287
- hsa-miR-449a
- hsa-miR-24-3p
- hsa-miR-302d-3p
- hsa-miR-4753-5p
- hsa-miR-450b-5p
- hsa-miR-302a-3p
- hsa-miR-6819-3p
- hsa-miR-6832-3p
- hsa-miR-23c
- hsa-miR-6769b-3p
- hsa-miR-6881-3p
- hsa-miR-484
- hsa-miR-448
- hsa-miR-302e
- hsa-miR-520a-3p
- hsa-miR-4465
- hsa-miR-548aq-3p
- hsa-miR-5787
- hsa-miR-155-5p
- hsa-miR-181a-5p
- hsa-miR-149-5p
- hsa-miR-4284
- hsa-miR-451a
- hsa-miR-548j-3p
- hsa-miR-512-3p
- hsa-miR-4723-3p
- hsa-miR-548ae-3p
- hsa-miR-181b-5p
- hsa-miR-3680-3p
- hsa-miR-181c-5p
- hsa-miR-655-3p
- hsa-miR-92a-3p
- hsa-miR-7111-3p
- hsa-miR-4262
- hsa-miR-515-5p
- hsa-miR-3127-3p
- hsa-miR-520b-3p
- hsa-miR-6867-3p
- hsa-miR-520c-3p
- hsa-miR-6731-3p
- hsa-miR-519d-5p
- hsa-miR-145-5p
- hsa-miR-106a-3p
- hsa-miR-1297
- hsa-miR-103a-3p
- hsa-miR-6842-3p
- hsa-miR-181d-5p
- hsa-miR-519e-5p
- hsa-miR-548ah-3p
- hsa-miR-6722-5p
- hsa-miR-5697
- hsa-miR-3183
- hsa-miR-4430
- hsa-miR-129-5p
- hsa-miR-130a-5p
- hsa-miR-6882-5p
- hsa-miR-548aj-3p
- hsa-miR-373-3p
- hsa-miR-5695
- hsa-miR-4469
- hsa-miR-548x-3p
- hsa-miR-3652
- hsa-miR-5580-5p
- hsa-miR-338-3p
- hsa-miR-372-3p
- hsa-miR-92b-3p
- hsa-miR-122-5p
- hsa-miR-6756-3p
- hsa-miR-520e-3p
- hsa-miR-3064-5p
- hsa-miR-548o-3p
- hsa-miR-4685-3p
- hsa-miR-302c-3p
- hsa-miR-1323
- hsa-miR-5195-3p
- hsa-miR-548am-3p
- hsa-miR-7113-3p
- hsa-miR-507
- hsa-miR-152-3p
- hsa-miR-557
- hsa-miR-3691-3p
- hsa-miR-6780a-3p
- hsa-miR-6504-5p
- hsa-miR-26a-5p
- hsa-miR-218-5p
- hsa-miR-26b-5p
- hsa-miR-302b-3p
- hsa-miR-32-5p
- hsa-miR-23a-3p
- hsa-miR-23b-3p
- hsa-miR-520d-3p
- hsa-miR-649
- hsa-miR-4505
